Organism: Bos taurus
Source: Gene Ontology annotations
Aspect: biological process
Evidence codes: IBA biological aspect of ancestor; IEA electronic annotation

Genes annotated directly (6):
- IL4I1 (interleukin 4 induced 1): involved in, IEA
- HGD (homogentisate 1,2-dioxygenase): involved in, IEA
- TAT (tyrosine aminotransferase): involved in, IBA; IEA
- HPD (4-hydroxyphenylpyruvate dioxygenase): involved in, IEA
- PAH (phenylalanine hydroxylase): involved in, IEA; IBA
- FAH (fumarylacetoacetate hydrolase): involved in, IBA; IEA

GO term: L-phenylalanine catabolic process
The chemical reactions and pathways resulting in the breakdown of L-phenylalanine.
Identifier: GO:0006559
Synonyms: L-phenylalanine breakdown; L-phenylalanine catabolism; L-phenylalanine degradation
Parent terms: is a amino acid catabolic process; is a aromatic amino acid catabolic process; is a proteinogenic amino acid catabolic process
